microRNA set: FRYL
Species: Homo sapiens
Database: miEAA, NPInter mature

microRNAs (50):
- hsa-miR-1202
- hsa-miR-1236-3p
- hsa-miR-1253
- hsa-miR-127-3p
- hsa-miR-1299
- hsa-miR-130a-3p
- hsa-miR-130b-3p
- hsa-miR-134-5p
- hsa-miR-141-3p
- hsa-miR-142-3p
- hsa-miR-144-3p
- hsa-miR-145-3p
- hsa-miR-148a-3p
- hsa-miR-148b-3p
- hsa-miR-185-3p
- hsa-miR-1910-5p
- hsa-miR-1972
- hsa-miR-200b-3p
- hsa-miR-208a-3p
- hsa-miR-208b-3p
- hsa-miR-300
- hsa-miR-301a-3p
- hsa-miR-301b-3p
- hsa-miR-3065-3p
- hsa-miR-3118
- hsa-miR-3144-3p
- hsa-miR-3168
- hsa-miR-3187-3p
- hsa-miR-3198
- hsa-miR-324-3p
- hsa-miR-381-3p
- hsa-miR-410-3p
- hsa-miR-4295
- hsa-miR-4297
- hsa-miR-4307
- hsa-miR-4323
- hsa-miR-454-3p
- hsa-miR-499a-3p
- hsa-miR-516a-3p
- hsa-miR-516b-3p
- hsa-miR-519a-3p
- hsa-miR-519b-3p
- hsa-miR-519c-3p
- hsa-miR-548u
- hsa-miR-570-3p
- hsa-miR-643
- hsa-miR-656-3p
- hsa-miR-664a-3p
- hsa-miR-892a
- hsa-miR-96-3p
